microRNA set: negative regulation of calcium ion transmembrane transporter activity (GO:1901020)
Species: Rattus norvegicus
Database: miEAA, GO Annotations indirect mature

microRNAs (1):
- rno-miR-1-3p
